# transketolase activity

Organism: Sus scrofa
Source: Gene Ontology annotations
Aspect: molecular function
Evidence codes: IBA biological aspect of ancestor; IEA electronic annotation

Catalysis of the reversible transfer of a 2-carbon ketol group (CH2OH-CO-) from a ketose phosphate donor to an aldose phosphate acceptor.

Genes annotated directly (3):
- TKT (transketolase): enables, IEA
- TKTL1 (transketolase like 1): enables, IEA; IBA
- TKTL2 (transketolase like 2): enables, IEA; IBA

Identifier: GO:0004802
Parent terms: is a transketolase or transaldolase activity
